Organism: Homo sapiens
Source: Harmonizome dataset DISEASES Text-mining Gene-Disease Association Evidence Scores
Set type: disease
Association: gene-disease associations from automated text-mining of biomedical literature
Measurement: association by text-mining

Genes (16):
- CSN1S1 (casein alpha s1)
- DES (desmin)
- WDR20 (WD repeat domain 20)
- DCT (dopachrome tautomerase)
- SIX2 (SIX homeobox 2)
- CLEC4C (C-type lectin domain family 4 member C)
- CSN2 (casein beta)
- LUM (lumican)
- PC (pyruvate carboxylase)
- MAEA (macrophage erythroblast attacher, E3 ubiquitin ligase)
- IRF6 (interferon regulatory factor 6)
- IDH2 (isocitrate dehydrogenase (NADP(+)) 2)
- PRRC2A (proline rich coiled-coil 2A)
- IDH1 (isocitrate dehydrogenase (NADP(+)) 1)
- MGAM (maltase-glucoamylase)
- ALK (ALK receptor tyrosine kinase)

Gene set: enamel caries
